kinase activity (GO:0016301)
Caenorhabditis elegans, WormEnrichr library GO Molecular Function AutoRIF Predicted zscore

Set type: genes predicted for the term from their co-expression with genes already linked to it

Genes (199):
T24B8.7, pqn-41, rhgf-3, F54B3.1, ced-1, tent-5, T04C9.1, M02E1.1, nhl-3, W06H8.6, phkb-1, ZK688.5, F09E5.12, ztf-17, unc-16, M03D4.5, vps-50, ced-5, pqn-80, rbr-2, arrd-28, smk-1, T05C12.8, kin-4, dgk-4,
tftc-1, plc-1, lpd-3, miz-1, pek-1, pkc-1, B0344.1, C06B8.7, egl-27, unc-33, rpi-2, hmr-1, spsb-1, let-765, Y50D7A.8, nhr-20, afd-1, R04E5.8, ptp-3, plx-1, rig-4, ZC239.6, mtm-3, cbp-1, tol-1,
pad-1, F55F10.1, pezo-1, F46H5.4, lat-1, eel-1, Y32H12A.8, magi-1, vps-13D, mnk-1, lin-59, npr-14, C17H12.7, K02D10.4, nhl-2, W07E11.1, R107.5, ncl-1, Y60A3A.11, epg-5, M01B12.4, mbk-2, lst-6, scp-1, din-1,
mrck-1, spc-1, zfp-3, mask-1, frm-1, phka-1, F33G12.6, K09F6.10, mml-1, tps-1, atf-7, pde-2, nhr-274, hecd-1, dys-1, let-526, nurf-1, CC8.2, nhr-19, sur-2, crh-1, daf-4, gon-2, frl-1, unc-73,
Y79H2A.3, lrp-2, wshc-4, C33E10.4, grk-1, tbc-9, T28B11.1, ztf-22, rpm-1, fnip-2, attf-3, sel-2, wdfy-3, sydn-1, gldi-3, sma-9, K09F6.9, F39C12.1, sax-7, Y92H12A.5, ser-3, nhr-88, T05C3.2, B0511.12, Y105C5A.2,
hpo-39, daf-1, F26F12.3, frm-7, dpy-21, exp-1, egl-4, znf-236, T21H3.5, mef-2, cnt-2, Y39G10AR.11, pac-1, ubr-4, F28C1.3, chd-7, rbc-1, tex-2, nhr-4, unc-40, piki-1, sea-2, ckk-1, F25B4.3, ipla-2,
ten-1, unc-26, Y57G11C.18, nrx-1, K10C3.4, mtm-5, nsy-1, tra-1, sup-37, pqn-87, F57A8.1, snrp-200, snx-27, kin-18, F22E5.13, mig-38, ikke-1, srbc-58, daf-2, bltp-2, osm-3, wnk-1, trr-1, sax-2, mpz-1,
dip-2, ogt-1, tra-2, nlr-1, unc-103, pdzd-8, unc-70, unc-34, sdc-3, gei-8, baz-2, set-16, rin-1, nca-2, scpr-1, zfp-1, ssl-1, kpc-1, epc-1, cla-1, depd-5, vab-1, rbc-2, oga-1
